Organism: Rattus norvegicus
Source: Gene Ontology annotations
Aspect: molecular function
Evidence codes: IEA electronic annotation; ISO sequence orthology

Genes annotated directly (2):
- Inpp5f (inositol polyphosphate-5-phosphatase F): enables, IEA; ISO
- Sacm1l (SAC1 like phosphatidylinositide phosphatase): enables, IEA

Further genes annotated to more specific terms (7):
- Fig4 (FIG4 phosphoinositide 5-phosphatase)
- Inpp4a (inositol polyphosphate-4-phosphatase type I A)
- Pip4p2 (phosphatidylinositol-4,5-bisphosphate 4-phosphatase 2)
- Inpp4b (inositol polyphosphate-4-phosphatase type II B)
- Pip4p1 (phosphatidylinositol-4,5-bisphosphate 4-phosphatase 1)
- Synj1 (synaptojanin 1)
- Synj2 (synaptojanin 2)

GO term: phosphatidylinositol phosphate 4-phosphatase activity
Catalysis of the removal of the 4-phosphate group of a phosphatidylinositol phosphate.
Identifier: GO:0034596
Synonyms: phosphoinositide 4-phosphatase activity; PI(4)P-phosphatase activity; PI4P-phosphatase activity; PtdIns4P-phosphatase activity
Parent terms: is a phosphatidylinositol phosphate phosphatase activity
Child terms with annotated genes: phosphatidylinositol-3,4-bisphosphate 4-phosphatase activity (2); phosphatidylinositol-4,5-bisphosphate 4-phosphatase activity (2); phosphatidylinositol-4-phosphate phosphatase activity (4)
